# PBX3 (PBX homeobox 3)

Organism: Homo sapiens
Source: ChEA3 tissue library, brain
Content: genes co-expressed with the factor in samples of this tissue

Co-expressed genes (300):
IGHV3-64, MCM2, RP3-377O6.2, KRT8P28, OR3B1P, SOX14, PPP1R10P1, SLC10A2, RP11-358N4.3, KYNUP2, CCR2, PHB1P4, DPYSL3, NLRP4, GH1, MPHOSPH8, DPYSL5, RP11-112J1.3, RPSAP37, TUBB2B, ZMIZ1, MTX3, CRMP1, RP11-350E12.4, GPC2,
SBK1, CTD-2651B20.4, SLAMF8, EBF3, NREP, COPS7B, HOXA11, FBXL5, HMGN2P28, VANGL2, ADAM24P, DGCR5, BP-2168N6.3, CNOT6, AC006548.19, PLPPR3, TUBBP9, TUBB3, INA, TUBB, EIF4G2, AGXT2, EFNA2, MAP6, CACNG4,
C1QL4, DEUP1, GRIN2D, KIF21B, POM121C, GNG2, FNBP1L, ST8SIA2, MAGED4, RGMB, TTYH3, NKX1-1, DCHS1, IGLON5, SKOR2, CACNA1H, UBL5P2, NNAT, MAGED4B, LHX1, HOXB5, SCRT2, ROBO3, MAB21L2, CELSR3,
DCC, SCAF11, MMP15, STMN2, XPR1, TRIM67, SOX17, CELF3, IGSF3, GAPDHP67, PTPRS, PLPPR2, ARHGAP33, MAB21L1, TUBA1A, GFRA1, LTK, SEMA6C, DBN1, ATAT1, AFDN, HOXB3, NKAIN1, KDM6B, MN1,
GOLGA2P7, EEF2, KIF4B, CRACD, RBP1, RP11-483K5.2, CTD-2575K13.6, CYP4F29P, NOVA2, NSG1, PLXNA1, CD24, TCTN1, ANKS1A, HNRNPLL, APC2, ISLR2, VAT1, ONECUT2, LRRC55, GMIP, PRRT4, BACH2, DUSP4, DCAF7,
SMPD3, ACTG1, POM121, NEO1, ZSWIM6, ABC7-42404400C24.1, RP11-288E14.2, MARCKSL1, MLLT11, PCDHB2, PKIA, MATCAP1, DPYSL4, AGRN, CTD-3236F5.1, PRRC2B, PBX1, PHF21B, RBFOX2, DLG5, RO60, NSD3, PDP2, PRH1, UBA1,
AGGF1P1, CTD-2267D19.4, P2RX3, RBM5, C8orf33, GLRA2, EEF1G, DOT1L, NES, CHD4, MRPL32, PLXNA3, MAPK8, NUCLEOLINP1, RAI1, CNTFR, WSB1, H1-10, PAX2, KIDINS220, AFAP1, ZNF618, GREB1L, RTL10, CASK,
SUZ12, TTC36, CYP2T1P, HCN4, MAGED1, HOXD1, AGGF1P2, EPHB2, PCDHGB6, NCAM1, SLC35E2B, AUTS2, ZSWIM4, CD1D, MTA2, PLPPR1, ADAMTS7, ZFHX2, KDM1A, NXPH4, YWHAQ, FADS2, ZFTA, SLC6A5, HCST,
ARID1A, DCX, BAG6, NONO, FAM171A2, MYT1, PEG10, LBH, SEPTIN6, CECR7, CSNK1E, LDB1, STRN4, PPP1R18, EVX2, CYTH2, EEF1A1P24, CDH24, CAMSAP3, GPR173, TRIM28, GPR45, GDAP1L1, YBX1, SDC3,
TRIB2, JPT1, TUBB2A, SKOR1, ZBTB12, GRAMD1A, ROPN1B, BZW2, LECT2, CEP170, HOXA5, LYPD1, TLCD3B, CELSR2, HOXD3, HCN3, FBN3, PLEKHG2, L1CAM, TMEM35A, KIF26A, B4GALNT4, SDK1, LRRN1, TMSB10,
NIPSNAP1, KIAA1549, MEIS2, TRO, CXXC4, HNRNPA0, ADAMTS10, GSE1, DSC1, ZNF532, DDR1, ILF3, SP140L, LMX1B, LLGL1, CACNA2D2, MAST2, GRK7, CAMSAP1, MAZ, NELL1, EBF1, DDX17, NMS, VSX2,
KDM5B, ACVR2B, BCL9, RP11-40C6.2, EPB41, REEP1, FOXP2, TSPAN11, ZNF704, ARSD, NSG2, SHOX2, POU4F1, SCN3A, TET3, NR2F1, HMGCR, FRMD4A, KIR3DX1, TBC1D16, CDK13, COCH, NSD2, PGM5, GPR153
